# Mandibular osteomyelitis

Organism: Homo sapiens
Source: Human Phenotype Ontology gene annotations

Osteomyelitis of the lower jaw.

Genes with this phenotype in their diseases (3):
- ANO5 (anoctamin 5): Gnathodiaphyseal dysplasia (ORPHA:53697, frequent)
- CLCN7 (Cl-/H+ antiporter 7): Albers-Schönberg osteopetrosis (ORPHA:53, very frequent); autosomal dominant osteopetrosis 2 (OMIM:166600)
- TNFSF11 (TNF superfamily member 11): autosomal recessive osteopetrosis 2 (OMIM:259710)

Identifier: HP:0007626
Synonyms: Lower jaw bone infection; Osteomyelitis, especially of the mandible
Parent terms: is a Abnormal mandible morphology; is a Osteomyelitis
